branched-chain 2-oxo acid dehydrogenase activity
Xenopus laevis, Gene Ontology annotations

Catalysis of the reaction: N(6)-[(R)-lipoyl]-L-lysyl-[dihydrolipoyllysine-residue (2-methylpropanoyl)transferase] + 3-methyl-2-oxobutanoate + H+ = N(6)-[(R)-S(8)-2-methylpropanoyldihydrolipoyl]-L-lysyl-[dihydrolipoyllysine-residue (2-methylpropanoyl)transferase] + CO2. Also acts on 4-methyl-2-oxopentanoate and (S)-3-methyl-2-oxopentanoate, so that it acts on the 2-oxo acids that derive from the action of transaminases on valine, leucine and isoleucine.

Identifier: GO:0003863
Parent terms: is a oxidoreductase activity, acting on the aldehyde or oxo group of donors, disulfide as acceptor
Aspect: molecular function
Evidence codes: IEA electronic annotation

Genes annotated directly: enables, IEA (4):
bckdha.L, bckdha.S, bckdhb.L, bckdhb.S
